IKZF3 (IKAROS family zinc finger 3)
Homo sapiens, ChEA3, GTEx co-expression library

Content: the 300 genes whose expression follows the factor's most closely across GTEx samples

Co-expressed genes (299):
P2RY10, IL21R, SPN, SLAMF7, PAX5, IRF4, WDFY4, CD48, TNFRSF13B, CLEC17A, BTLA, POU2AF1, CLECL1, SLAMF1, MAP4K1, TLR7, PLCG2, STAP1, OAS2, ZC3H12D, PLEKHG7, NUP210, LY75, LINC01215, TNF,
TNFRSF8, ITGA4, TNFRSF13C, CD70, LPXN, GPR15, CLEC2D, GPR174, CD80, SLAMF6, MYO1G, MCOLN2, CD226, DOCK2, P2RY8, APOBEC3H, PNOC, TNFSF9, GPR55, IRF5, TLR10, SP140, TMEM156, ITGB7, BFSP2,
FCRLA, LINC00996, POU2F2, NFKBIE, GLYATL1B, APOBEC3G, RHOH, ADGRG5, EBI3, SIT1, STK4, CD79A, LINC00426, MIR155HG, MCM2, FCER2, BTK, XXYLT1-AS2, HLA-DQA1, TNFRSF17, TRAF1, SLFN12L, CCR7, CD27, ATAD5,
TMSB4X, GNGT2, SCIMP, LTA, LGALS14, IL9R, RRM2, IL23R, SCARNA9, SPIB, PTPN22, TCL1A, MIR3142HG, LINC01694, LAX1, RUMY4, ZNF878, CSTF3-DT, CCR6, TNFSF11, TMEM131L, BCAS4, IFIH1, DUSP2, APOBEC3D,
RUNX3, IRAG2, LINC00158, CD40, EML2-AS1, SEPTIN6, APOBEC3F, FAM111B, LINC01307, RUMY2, PIF1, PLEK, LINC01934, PIM2, GCSAM, EED, FAM30A, MYBL2, EAF2, SH3KBP1, NIN, BORA, BLNK, MCM5, IRF8,
SKAP1, MIR5195, HLA-DOA, ZNF724, IFNG-AS1, FCMR, LINC01056, ZNF318, CCR8, SEMA7A, ORC1, PIK3CD-AS2, MKI67, GRAP, CENPM, NCAPD2, TEC, LMNB1, CARD11, CDC42SE2, AICDA, ANKRD44, FCRL5, PSMB9, EDEM1,
RUFY4, STAT1, BRCA2, LINC02539, ESCO2, TSPAN33, ZCCHC7, PMAIP1, CXCR3, TSPOAP1-AS1, TTF2, HSH2D, WNT10A, CD86, OAS3, TMEM277P, SGO1, HVCN1, ENTPD1, E2F7, TMPO, LINC01749, LINC01480, MS4A1, BFSP2-AS1,
IL4I1, UBL7-DT, HLA-DPB2, POLQ, SLFN13, IKZF2, NEUROG2, HLA-DRA, NRROS, GINS4, BIRC3, RAD54B, DLGAP4-AS1, LINC01732, DEPDC1B, NUSAP1, ANKRD33B, TIFA, AP1S3, CLNK, LRP8-DT, IL2RB, IFNA2, MTFR2, NCOA3,
RFX5, MIR3681HG, LINC01572, APOBEC3C, TNFAIP8, B3GNT2, CD52, SASH3, HMGB2, HELB, UBE2J1, XRCC2, BATF, SAILR, PTPN6, ANGPTL6, REL, NCKAP1L, MOB1A, AURKB, PDCD1, SIDT1, TOPBP1, RUMY1, IFI44L,
CD180, DTL, HMHB1, TYMS, CDT1, PGK1, HLA-DQB1, RAD51AP1, ARID3A, BLK, NPAT, EIF2AK2, WDR76, HMSD, LINC01684, LINC00618, RFX3-DT, GAPDH, CNR2, TAP1, FANCD2, OR2T3, SCAT1, CYTH1, KCNQ5-IT1,
HELLS, PRIM1, KCNA3, RFC3, LINC02384, POLD1, NAPSB, MND1, ZGRF1, CCDC26, RINL, LINC01058, RHEBL1, LILRB1, PIK3AP1, ZNF267, PI4K2B, GVINP1, OGFRP1, WDHD1, LCK, MX1, OR2G6, BUB1, EME1,
CENPK, HLA-DPA1, MIXL1, PCNA, MOB3A, TLK1, KIFC1, SLX4IP, ALG10, CIITA, LY86, CCNI2, NLRC3, CERKL, VHL, EXO1, CD84, FBXO5, MAD2L1, HCP5, STIL, MCM3, VASH2, PTPN7
